Organism: Homo sapiens
Source: miEAA, NPInter mature

microRNAs (11):
- hsa-miR-583
- hsa-miR-4280
- hsa-miR-3125
- hsa-miR-877-3p
- hsa-miR-1276
- hsa-miR-1185-5p
- hsa-miR-7-2-3p
- hsa-miR-98-5p
- hsa-miR-675-3p
- hsa-miR-18b-3p
- hsa-miR-549a-3p

microRNA set: KCNRG
